Spinocerebellar Ataxia Type 5
Homo sapiens, DisGeNET, curated associations

UMLS: C0752123
Class: Disease or Syndrome

Associated genes (34):
- SPTBN2 (spectrin beta, non-erythrocytic 2): score 1.00; CTD, GENOMICS_ENGLAND, UNIPROT; 2 papers
- CACNA1A (calcium voltage-gated channel subunit alpha1 A): score 0.30; CTD; 2 papers
- FOXC1 (forkhead box C1): score 0.30; CTD; 1 papers
- GFI1 (growth factor independent 1 transcriptional repressor): score 0.30; CTD; 1 papers
- GRID2 (glutamate ionotropic receptor delta type subunit 2): score 0.30; CTD; 0 papers
- GRM1 (glutamate metabotropic receptor 1): score 0.30; CTD; 0 papers
- MME (membrane metalloendopeptidase): score 0.30; CTD; 0 papers
- PPP2R2B (protein phosphatase 2 regulatory subunit Bbeta): score 0.30; CTD; 1 papers
- PRKCG (protein kinase C gamma): score 0.30; CTD; 1 papers
- ATXN1 (ataxin 1): score 0.30; CTD; 4 papers
- ATXN2 (ataxin 2): score 0.30; CTD; 2 papers
- ATXN7 (ataxin 7): score 0.30; CTD; 1 papers
- TRPC3 (transient receptor potential cation channel subfamily C member 3): score 0.30; CTD; 0 papers
- CACNA1G (calcium voltage-gated channel subunit alpha1 G): score 0.30; CTD; 0 papers
- RUBCN (rubicon autophagy regulator): score 0.30; CTD; 0 papers
- STUB1 (STIP1 homology and U-box containing protein 1): score 0.30; CTD; 0 papers
- NOP56 (NOP56 ribonucleoprotein): score 0.30; CTD; 0 papers
- AFG3L2 (AFG3 like matrix AAA peptidase subunit 2): score 0.30; CTD; 1 papers
- CIC (capicua transcriptional repressor): score 0.30; CTD; 1 papers
- TDP2 (tyrosyl-DNA phosphodiesterase 2): score 0.30; CTD; 0 papers
- WWOX (WW domain containing oxidoreductase): score 0.30; CTD; 0 papers
- ANO10 (anoctamin 10): score 0.30; CTD; 0 papers
- CWF19L1 (CWF19 like cell cycle control factor 1): score 0.30; CTD; 0 papers
- SNX14 (sorting nexin 14): score 0.30; CTD; 0 papers
- SCYL1 (SCY1 like pseudokinase 1): score 0.30; CTD; 0 papers
- ELOVL5 (ELOVL fatty acid elongase 5): score 0.30; CTD; 0 papers
- UBA5 (ubiquitin like modifier activating enzyme 5): score 0.30; CTD; 0 papers
- RBM17 (RNA binding motif protein 17): score 0.30; CTD; 1 papers
- TTBK2 (tau tubulin kinase 2): score 0.30; CTD; 1 papers
- VWA3B (von Willebrand factor A domain containing 3B): score 0.30; CTD; 0 papers
- SYT14 (synaptotagmin 14): score 0.30; CTD; 0 papers
- ATXN1L (ataxin 1 like): score 0.30; CTD; 1 papers
- TGM6 (transglutaminase 6): score 0.30; CTD; 0 papers
- CCDC88C (coiled-coil and HOOK domain protein 88C): score 0.30; CTD; 0 papers
